Organism: Mus musculus
Source: Enrichr library MGI Mammalian Phenotype Level 4 2024
Set type: genes associated with a phenotype
Resource: http://www.informatics.jax.org/

Genes (30):
ZNF234, Asxl1, Gata1, Mir144, Steap3, Jak2, Bnip3l, Hba-a1, Mir451a, Hyal2, Prdx1, Spta1, Hbb, Hk1, Myb, Ank1, Rasa3, Smap1, Hba-x, Sgpl1, Slc4a1, Tiparp, Fech, Foxp3, Tpi1,
Exoc6, Pdgfrb, Klf1, Ahsp, Samd9l

Set: Polychromatophilia MP:0005097
